Organism: Macaca mulatta
Source: Gene Ontology annotations
Aspect: biological process
Evidence codes: IBA biological aspect of ancestor; IEA electronic annotation

Genes annotated directly (3):
- FUCA1 (alpha-L-fucosidase 1): involved in, IBA; IEA
- FUCA2 (alpha-L-fucosidase 2): involved in, IBA; IEA
- FUOM: involved in, IBA; IEA

Further genes annotated to more specific terms (1):
HSD17B14

GO term: fucose metabolic process
The chemical reactions and pathways involving fucose, or 6-deoxygalactose, which has two enantiomers, D-fucose and L-fucose.
Identifier: GO:0006004
Synonyms: fucose metabolism
Parent terms: is a hexose metabolic process
Child terms with annotated genes: L-fucose metabolic process (1)
